# Uptake and function of anthrax toxins

Organism: Homo sapiens
Source: miEAA, miRPathDB Reactome mature

microRNAs (8):
hsa-miR-4732-5p, hsa-miR-497-5p, hsa-miR-6731-5p, hsa-miR-6856-5p, hsa-miR-145-5p, hsa-miR-8085, hsa-miR-493-3p, hsa-miR-6510-5p
